# kinetochore organization (GO:0051383)

Organism: Caenorhabditis elegans
Source: WormEnrichr library GO Biological Process 2018
Set type: genes annotated to a Gene Ontology biological process

Genes (11):
- cyb-3 (G2/mitotic-specific cyclin-B3)
- hcp-1 (HoloCentric chromosome binding Protein)
- hcp-3 (Histone H3-like centromeric protein hcp-3)
- hcp-4 (HoloCentric chromosome binding Protein)
- him-10 (Kinetochore protein Nuf2 homolog)
- kbp-1 (KNL (kinetochore null) Binding Protein)
- kbp-2 (Mediator of RNA polymerase II transcription subunit 21)
- knl-1 (Outer kinetochore KNL1 complex subunit knl-1)
- knl-3 (Kinetochore NuLl)
- mis-12 (uncharacterized protein)
- npp-5 (Nuclear pore complex protein 5)
